Organism: Xenopus laevis
Source: Alliance of Genome Resources disease annotations
Evidence codes: IEA electronic annotation

Associated genes (1):
- abcd3.S (ATP binding cassette subfamily D member 3 S homeolog): implicated via orthology, IEA based on ABCD3 (Hsa)

Disease: congenital bile acid synthesis defect 5
A congenital bile acid synthesis defect characterized by hepatomegaly, liver fibrosis and failure, splenomegaly, and elevated plasma levels of bile acid intermediates that has material basis in homozygous mutation in the ABCD3 gene on chromosome 1p21.
Identifier: DOID:0111066
Synonyms: ABCD3-RELATED CONDITION; CBAS5
Parent terms: is a congenital bile acid synthesis defect
